Organism: Mus musculus
Source: miEAA, miRTarBase mature

microRNAs (1):
mmu-miR-7b-5p

microRNA set: Golga4
